acetaminophen
Homo sapiens, DSigDB

Evidence: approved drug, PubChem bioassay activity

Targets (20):
- CA1 (carbonic anhydrase 1): Ki 10.0 uM
- CA12 (carbonic anhydrase 12): Ki 4.1 uM
- CA14 (carbonic anhydrase 14): Ki 10.6 uM
- CA2 (carbonic anhydrase 2): Ki 6.2 uM
- CA3 (carbonic anhydrase 3): Ki 7.1 uM
- CA4 (carbonic anhydrase 4): Ki 11.4 uM
- CA7 (carbonic anhydrase 7): Ki 9.1 uM
- CYP1A1 (cytochrome P450 family 1 subfamily A member 1): Kd 19.1 uM
- CYP1A2 (cytochrome P450 family 1 subfamily A member 2)
- CYP2C19 (cytochrome P450 family 2 subfamily C member 19)
- CYP2C9 (cytochrome P450 family 2 subfamily C member 9)
- CYP2D6 (cytochrome P450 family 2 subfamily D member 6 (gene/pseudogene))
- CYP3A4 (cytochrome P450 family 3 subfamily A member 4)
- FAAH (fatty acid amide hydrolase)
- GFER (growth factor, augmenter of liver regeneration)
- MB (myoglobin): IC50 2.3 uM
- NR0B1 (nuclear receptor subfamily 0 group B member 1)
- PTGS1 (prostaglandin-endoperoxide synthase 1)
- PTGS2 (prostaglandin-endoperoxide synthase 2)
- TRPV1 (transient receptor potential cation channel subfamily V member 1)
